Compounds and their targets, Probes & Drugs
Organism: Homo sapiens
Each line gives the genes, then the name.

APLNR (agonist; biochemical pActivity 8.7) -> Elabela/Toddler-32
APLNR (agonist; biochemical pActivity 8.7) -> Elabela/Toddler-21
APLNR (agonist; biochemical pActivity 9.22; cellular pActivity 9.1) -> compound 39 [PMID: 34982553]
APLNR (agonist; biochemical pActivity 9.2; cellular pActivity 8.96); GPR52 (cellular pActivity 8.85) -> Apelin-13
APLNR (agonist; biochemical pActivity 9.49; cellular pActivity 9.64) -> azelaprag
APLNR (agonist; biochemical pActivity 9.57; cellular pActivity 10.57) -> compound 14a [PMID: 34795866]
APLNR (antagonist; biochemical pActivity 6.16; cellular pActivity 5.76) -> ML221
APLNR (biased agonist; biochemical pActivity 10.0; cellular pActivity 7.33) -> CMF019
APLNR (biased agonist; biochemical pActivity 9.5; cellular pActivity 6.16) -> MM07
APLNR (biochemical pActivity 5.04); CCR6 (biochemical pActivity 5.11) -> Beta-Escin
APLNR (biochemical pActivity 5.43) -> ML233
APLNR (biochemical pActivity 7.92) -> (2R,3S)-AMG 986
APLNR (biochemical pActivity 8.64) -> APJ receptor agonist 8
APLNR (biochemical pActivity 8.85) -> AM-8123
APLNR (biochemical pActivity 9.54; cellular pActivity 8.88) -> [Pyr1]-Apelin-13
APLNR (cellular pActivity 5.07) -> ML221 Analog
APLNR (cellular pActivity 5.14) -> ML221 Analog
APLNR (cellular pActivity 5.18) -> ML221 Analog
APLNR (cellular pActivity 5.33) -> ML221 Analog
APLNR (cellular pActivity 5.51) -> ML221 Analog
APLNR (cellular pActivity 9.03) -> Elabela(19-32)
APOB (biochemical pActivity 8.19); MTTP (biochemical pActivity 7.16; cellular pActivity 9.05); SMO (cellular pActivity 5.47) -> PD129853
APOBEC3A (biochemical pActivity 5.41); HTT (biochemical pActivity 4.85); APOBEC3G (biochemical pActivity 5.45) -> PD227863
APOBEC3A (biochemical pActivity 5.53); APOBEC3G (biochemical pActivity 5.3); CTDSP1 (biochemical pActivity 5.01) -> ENISAMIUM
APOBEC3A (biochemical pActivity 5.58); APOBEC3G (biochemical pActivity 5.54) -> PD120652
APOBEC3G (biochemical pActivity 4.26); TGR (biochemical pActivity 4.35) -> N-Fluorobenzenesulfonimide
APOBEC3G (biochemical pActivity 4.29); FFP (biochemical pActivity 4.65) -> PD227324
APOBEC3G (biochemical pActivity 5.05) -> ML096 Analog
APOBEC3G (biochemical pActivity 5.14); RORC (biochemical pActivity 5.08); FBA (biochemical pActivity 5.55) -> PD231567
APOE (agonist) -> CN-105
APP (binding agent; biochemical pActivity 8.54); SNCA (biochemical pActivity 7.36); MAPT (biochemical pActivity 7.61) -> florbetapir
APP (binding agent; biochemical pActivity 8.65) -> florbetaben
APP (binding agent; biochemical pActivity 9.13) -> FLUTEMETAMOL
APP (biochemical pActivity 4.0) -> SEN 1269
APP (biochemical pActivity 4.0); CDIPT (inhibitor) -> Scyllo-inositol
APP (biochemical pActivity 4.16) -> P-coumaric acid derivative 2
APP (biochemical pActivity 4.55) -> HEPTADECANOIC ACID
APP (biochemical pActivity 4.66); TEX264 (biochemical pActivity 7.82) -> SI-W052
APP (biochemical pActivity 4.78); PDE5A (biochemical pActivity 5.34) -> N-Benzyl-2-chloroquinazolin-4-amine
APP (biochemical pActivity 4.8) -> Aβ/tau aggregation-IN-1
